# thrombin-activated receptor activity

Organism: Homo sapiens
Source: Gene Ontology annotations
Aspect: molecular function
Evidence codes: IBA biological aspect of ancestor; IDA direct assay; IEA electronic annotation; TAS traceable author statement

A G protein-coupled receptor activity that is activated by cleavage by thrombin, which exposes a tethered ligand corresponding to the new N-terminus, which binds to the receptor and activates it.

Genes annotated directly (5):
- F2R (coagulation factor II thrombin receptor): enables, IDA PMID:10692450; IDA PMID:1672265; TAS PMID:9038223; IEA; 1 more
- F2RL1 (F2R like trypsin receptor 1): enables, IEA
- F2RL2 (coagulation factor II thrombin receptor like 2): enables, TAS PMID:9087410; IEA
- F2RL3 (F2R like thrombin or trypsin receptor 3): enables, TAS PMID:10500152; IEA
- GP1BA (glycoprotein Ib platelet subunit alpha): enables, TAS PMID:12855810; TAS PMID:3759960

Identifier: GO:0015057
Synonyms: thrombin receptor activity; thrombin receptor activity, G-protein coupled
Parent terms: is a proteinase-activated receptor activity
